# Kennedy's disease pathway

Organism: Rattus norvegicus
Source: Rat Genome Database Pathway Ontology annotations
Evidence codes: ISS sequence or structural similarity

An inherited neurodegenerative disease caused by an expanded polyglutamine (polyQ) tract. Various pathways are disrupted and contribute to the manifestation of the condition.

Genes annotated directly (1):
- Ar (androgen receptor): ISS PMID:12372281

Identifier: PW:0000172
Synonyms: Kennedy disease pathway; spinal bulbar muscular atrophy pathway; spinobulbar muscular atrophy disease pathway; spinobulbar muscular atrophy pathway; X-Linked Bulbo-Spinal Atrophy pathway; X-linked Spinal and Bulbar Muscular Atrophy pathway
Parent terms: is a polyglutamine repeat pathway
